ZBTB33 (zinc finger and BTB domain containing 33)
Homo sapiens, ChEA3 tissue library, muscle

Content: genes co-expressed with the factor in samples of this tissue

Co-expressed genes (300):
HAUS6, USP1, DCLRE1A, EXO1, RFC5, CDC7, RNF138, NUP133, MZT1, RFC3, TOPBP1, NUP205, ZNF24, BARHL2, GPR180, NKRF, CDC25A, CKMT1B, FANCI, ZIC5, HOXD13, MNX1, DESI2, CRYGD, NMU,
DTL, ALG6, NKX2-4, BLM, SPDYC, NUCKS1, FIGNL1, NCAPG2, RP5-862P8.2, NKX2-8, FAM199X, PYGL, NEMP1, RPS2, RPS4X, CNOT6, HMX2, CKMT1A, CCSAP, MAP7D2, DIS3, SCML2, MAD2L1, DHFR, ZIC2,
CSE1L, DEK, RADX, FOXG1, DARS2, MIS18A, INTS14, NKX2-2, CCDC117, RBM11, LRRC40, ERCC6L, FBXO5, PRDM13, NDC1, XPO1, CDC45, BORA, LBR, PMAIP1, GLO1, FMR1, CDC6, GLA, NCAPD3,
CAMKV, DSN1, GABPA, RRP1B, SMC4, TP73, PPP1R8, SRP9, NUDT21, PHF6, PDX1, DLX4, NEIL3, SLC35B4, PCNA, PRC1, ASF1B, SUZ12, NKX2-1, CGGBP1, ARHGAP19, CDK1, RRM1, SLAIN1, RDM1,
TICRR, INTS7, GMPS, NUP160, CDT1, MCM4, RUMY2, NUSAP1, RAD51AP1, DEPDC1, CDK2, E2F2, EEF1G, RNASEH2A, CDCA5, IRS4, NUP155, DUSP9, MSH2, RP6-24A23.6, YWHAE, POT1, SASS6, FANCA, RBBP4,
RP11-819M15.2, SERBP1, FANCD2, TOP2A, CCT4, GFI1, XRCC6, SFTA3, RUMY4, UBA2, RRM2P3, TTK, ZWINT, AC007919.18, RBM26, TOMM20, EN2, RPL4, DMBX1, SUPT16H, PLAC1, RUMY1, TIMELESS, SF3B3, CKAP2,
HMGN2, FOXC1, AGK, NCAPH, CENPU, TMPO, BRCA1, SMC1A, RAD54L, MSH6, HASPIN, HMGN1, KLRG2, TRUB1, RFWD3, NEK2, CCNE2, SMIM45, ESPL1, FOXB1, PARP1, CUL4B, E2F6P4, PTGES3, GSTM3P1,
KIF11, MCM2, PPAT, GINS1, YOD1, WDHD1, CENPH, FANCG, NUF2, PRELID1P1, U2SURP, RAD54B, DONSON, SDE2, MAGEB2, HMX1, NDFIP2, MYBL2, IPO8, PRELID3B, HNRNPC, AP000936.1, ZWILCH, RHBDL3, ESX1,
MCM10, DCK, HEY1, GART, ERI2, CDC23, TROAP, THOC2, MASTL, HMGN1P35, BIRC5, EME1, GMCL1, TAF5, FEN1, CDC25C, RFC2, ECT2, HPRT1, FBXL3, HNRNPA1, MCMBP, RBBP8, MCM3, TAF5L,
PLK4, VRK1, CALCB, SRSF1, PACC1, HEATR1, ZBED10P, YTHDF2, RPSA, ANKRD34B, DNA2, TFAM, RPS3A, NOL11, KIF4A, MRE11, CKS1BP3, SUV39H2, FAR1, INTS8, BEX5, RPL36A, TIPRL, SMARCAD1, H2BW1,
RP11-746P2.3, PRIM1, RPRD1A, RFC4, AC091654.7, SP9, LARS1, CBY2, GLDC, ZMYM1, HMMR, NUP62CL, SNRPB, CSNK1E, CASP2, DCLRE1B, POLD3, MTFR2, HNRNPK, UTF1, DHX40, KNTC1, RPL5, RCC2, NRAS,
IMPACT, SMARCA5, NUP107, SET, SLC27A2, MOSPD1, CENPI, RP11-423H2.1, EPRS1, ABHD10, CD19, TASOR, PRPF40A, BRIP1, RUMY3, GMNN, RP11-599J14.2, WDR48, PRPS2, NCAPG, DDX12P, RPL7A, KBTBD6, CCT8, SMARCC1
